histone H1-4K34 acetyltransferase activity
Mus musculus, Gene Ontology annotations

Catalysis of the reaction: acetyl-CoA + histone H1-4 L-lysine (position 34) = CoA + histone H1-4 N6-acetyl-L-lysine (position 34).

Identifier: GO:0140187
Parent terms: is a histone H1 acetyltransferase activity
Aspect: molecular function
Evidence codes: ISO sequence orthology; ISS sequence or structural similarity

Genes annotated directly (1):
- Kat2a (K(lysine) acetyltransferase 2A): enables, ISS; ISO
